Organism: Mus musculus (genes given as human orthologs)
Source: Harmonizome dataset Allen Brain Atlas Adult Mouse Brain Tissue Gene Expression Profiles
Set type: tissue
Association: gene-tissue associations by differential expression of gene across tissues
Measurement: gene expression by in situ hybridization

High expression (965):
C11orf97, C9orf78, SMO, FMC1, PHC1, CCDC154, PITX1, ANXA10, WRNIP1, PIF1, RNASE6, SMARCD3, MPST, FGF14, BANF1, GGH, OXLD1, OR51I1, DNAJB11, ZNF326, STAG2, MROH7, PRRX1, CALML4, MFSD8,
RPL7, ALKBH1, TAF11, SLC30A7, ACSS3, BBOF1, ZNF830, PGPEP1L, FXYD1, MCAT, ARFIP1, GM2A, LSM14B, KLF14, RDH5, EIF2AK3, IL17RE, CD68, GAL3ST1, PRLR, F13A1, HIGD1B, CEP63, GLB1L3, DMC1,
EFS, RP2, TBC1D13, ODAD3, ABCB10, GLMP, VCAM1, PDIA3, DBI, F5, TUBE1, CA14, JAK1, SOX13, USP51, SERPINA6, STK38, AMFR, KICS2, PIDD1, TOP3B, ACY3, CRNKL1, COX18, ERBB3,
QRICH2, LOC101928761, SLC43A3, FAAP20, SLK, CCDC181, OR11H6, SLC7A10, SPATS2, GNA14, ANAPC16, HEPH, OTOS, RBM47, OTX2, LSS, KLF5, CFAP300, SDCCAG8, DLX4, FOLR1, EFNA1, USP4, LOXL4, RABGAP1L,
HTR2B, PLSCR3, HDAC2, DNHD1, PRXL2A, WFDC2, HEMK1, ACAD10, RPS6KA2, TTR, PCOLCE2, NAT14, ACAA2, SULF1, MAP2, MOCOS, PRR15, PPP1R9A, FGF17, CEP57, TMEM237, LTV1, ROR1, PUS3, ADIPOR1,
OTOF, SLC31A1, SLC16A6, SNU13, BST1, CNOT2, ABCG8, FNDC3A, CZIB, CYCS, AGPS, CD9, ANKRD29, DOK7, SFI1, EMX2, ARMH1, RBSN, CPNE5, NPC2, CCND3, SPG21, GAPDHS, HTT, UBL5,
PIGA, DPY19L3, RNF7, C19orf18, TMED7, CYSLTR1, ZXDC, RGCC, ZAN, EPCIP, ACACB, AVEN, KPTN, TMEM72, RNFT1, LAG3, RRP15, AOC3, MOB1B, IL11RA, ADGRG7, TLR1, MBLAC2, LIMD2, LMO7,
NAGPA, CROCC, C10orf90, MAPK1IP1L, DZIP1L, SLC5A3, PDIA2, CYP2U1, MSX1, ACADSB, CA5B, TCTN3, KIRREL1, SPTBN1, UPF3A, CFAP65, SEC14L3, GEMIN4, TNS3, HES2, OR7C2, ZNF474, RCE1, PDZD11, RLIM,
RAD9B, TMEM53, MEGF10, CREB3, SLC4A5, NRAS, FUBP1, YBX1, MYOF, FBH1, MGMT, PPP1R1B, VIPAS39, KL, SH3BP1, RNASET2, NAALADL2, YME1L1, COX7A1, TXNDC9, ZFP92, ASH1L, SLC39A1, TXNL4A, MRPL58,
ATP2C1, PRR3, ALPL, MCM2, CA12, VAMP7, SPG11, RDH10, CPNE2, MYO7A, CLIC6, INSIG2, SNRNP27, MRPS24, MERTK, MBTD1, PDIA4, SPINK8, LRRC10B, DIABLO, SSBP2, ZNF280B, CEP192, ZNF410, ZMYND10,
PBXIP1, USP35, NUB1, TCN2, NPL, SYNE2, H2BC7, SIN3B, TPM3, KLHL20, KCNU1, SLCO5A1, MEAF6, CAB39L, SFRP5, TRPM3, FAM76B, TGM4, UQCRC2, ARL2BP, LOXL2, PARP2, RHOD, MFRP, CCDC39,
MATN3, STAT4, HELB, CXCR5, DNAJB13, ARMC2, UBE2E1, TIMM29, GUCA2A, PLXNA2, SHTN1, TXLNA, AMMECR1L, CHCT1, TMC3, LRPAP1, TAS2R14, TMEM138, CEP55, RARG, CFAP57, CTSC, SLC22A14, H1-2, EFNB1,
WDR86, CNOT9, LAX1, ARAF, FAN1, TP53BP2, CCND1, POLE4, NOTCH2, ALAS1, BCL9, ZCCHC4, STIM1, SOAT1, CCDC187, EIF2A, CEP70, KCNE2, FSIP1, LPO, FMO5, SMARCC1, KCTD18, CD63, MBD3,
STEAP1, EPB42, PPIC, COL9A3, PROSER1, ZSWIM5, CDK11A, THAP11, NXN, GPR83, TMEM98, SLC35F3, C1orf115, MED29, CASQ1, ARHGAP42, AP5B1, TMC7, RSPH4A, ABHD15, NXNL1, DOCK7, SH3PXD2B, PHF10, TBC1D9,
PRELID2, LIMD1, DLX6, FNDC3B, F2RL1, ATP6V0A2, FADS1, MFAP4, PLPPR1, SCO1, GAS2L3, PLA2G4D, MPHOSPH6, HSPA5, CRTAM, KCNMB3, RPH3AL, MIGA1, CCR4, METTL21C, FIRRM, UBE2D2, SMG7, GABRB3, POF1B,
FBXL20, SPATA25, THYN1, MORN5, LAMB3, TSPOAP1, LPCAT3, GTF2A1, PTBP3, AQP1, NEDD1, TAF5L, THBS3, KRT18, CWC22, KLK9, C3, EPAS1, STRA6, ZNF560, RTP4, LRRC27, TMEM232, GNRHR, HMOX1,
SSR3, CD46, MMRN1, DHX40, GEN1, ITPRIPL1, VPS54, NID2, SHISA2, IFT38, ERCC6L, RBPMS2, COQ4, ELK3, ZUP1, XRCC6, TBC1D2, FAM91A1, TMTC1, DSG2, GNAT3, CDC42BPG, ARHGEF5, INO80D, CLBA1,
MOXD1, FAP, SLC35D3, TREM2, CEP57L1, SIKE1, DENND4C, UBIAD1, TRAF1, CHID1, NPAT, TTLL8, ZBBX, TNFAIP8, ABCC4, MALT1, RASGRP2, TAS2R39, USP30, LEPR, DAZ2, ADCY5, COL8A1, COL7A1, DPPA5,
GSTZ1, HNRNPA2B1, BEND3, TOMM70, GUK1, CRYZL1, LDB1, BCAM, PCGF1, TP53RK, DRC9, SF3B5, DUSP13B, PRR32, SLC35G1, CYP3A5, TMEM117, BLOC1S1, DRD2, FAM110C, CLDN2, CFLAR, SLC35F1, FGF21, FKBP14,
GDF6, PISD, FHAD1, KLHDC7A, ZFP36L2, TBCD, OCA2, ECI1, TOR3A, SLC35E1, TM4SF1, RGL2, H1-8, LTN1, CUL2, RARB, SLCO2B1, CCR2, ATP7A, ACE, IKZF3, GUCY1A1, FUNDC2, HGFAC, IRF2BP1,
GPR155, DCLK2, AREL1, SLC75A1, OAF, AFG3L2, TBCE, EPM2A, ILF3, AP1S2, BCLAF1, FANCM, ELMO3, OLR1, FBXO46, AREG, SH3RF2, WDR43, MTMR9, TMEM221, CFAP263, PHF14, PJA2, LDAF1, XRN2,
SDHC, FADS2, LMO4, VPS33A, TRIM45, VMAC, ADGRG3, CORO2A, NUDT1, GMIP, CNDP1, MTMR7, ONECUT2, HADHA, VASN, APOE, QTRT1, CD28, STOM, RETREG3, LRRK2, ARMC3, ETFA, PGLS, ST13,
UQCR11, ERAP1, CXCR6, PNPLA7, ATP5PD, CCDC178, HEG1, SLC36A3, GTPBP3, ATOX1, NEXN, CETN2, BBS7, PYROXD2, RYR2, CCR5, KLF8, SLC27A1, PLTP, PARD3, NPY2R, PDYN, PON3, GNPNAT1, LYPD1,
SDR9C7, CDK5RAP2, RGL1, SAXO4, CALR, H2AZ2, NMU, SPAG8, EPHX1, ITGB5, TET1, NIBAN2, MAFF, CLDN1, ERCC3, NCKAP5, SEC63, EIF4G1, TUT7, RAB24, MOSPD1, TRIM35, MNMIP1, LGALS3BP, TRABD,
KIF26A, PRKD3, HOXD4, TTLL6, ABL1, RGS9, DRD1, CRB2, SAMD7, RRS1, PDE10A, GRK1, CHDH, CRACR2A, NAAA, XPO7, NCR1, ITGB2, HPGD, SHBG, SMPDL3A, SOX8, STRN, FCHO2, CPS1,
SRA1, SIX3, SERPIND1, ADGRA2, TRPV4, MAN2B1, KCNK7, MCTS1, GKN2, TMEM9, RTL6, RAB11B, FRAT2, IGFN1, WFS1, BZW2, CYP20A1, LRP5, CSF3R, COX7A2, GPSM3, DHTKD1, CCDC158, SLC6A18, DEFB116,
EIF3G, SBF2, MLANA, DGKH, TRMT2A, C11orf96, MORC4, SMIM14, RPL14, GRIA1, TCF23, UVRAG, UBTF, RIN3, AAR2, TDRD9, B2M, TCAF1, CRHR2, LUM, PLXNB2, SGMS2, RAB19, CTNNA1, TRMT1L,
CCDC117, FOXF1, IZUMO1, PSPH, RBM44, WWC1, ZFYVE16, QPRT, NLRP6, ORMDL2, UGT2B7, F11R, AP3B1, DGKA, LPAR3, PRELP, SERPINB8, SLCO6A1, ABHD17C, CDK5R1, PDP2, OR5J2, HSBP1, RNF122, WDR75,
PEAK1, NFYB, RIOX2, SLC26A2, TMEM95, LRRIQ1, ARL6IP5, CFAP141, COA5, P4HB, SSH2, B3GNT7, ERMAP, SMAP2, CFAP44, CUL4A, TMEFF2, LIPN, LARS1, GCKR, ZFP62, CPA3, GRM8, MTPN, GPR88,
ABCA8, ASCC2, SELPLG, PRDX6, CCR8, DPY19L4, LCORL, JPH4, PGPEP1, TRPT1, UPK3B, CCDC27, SSNA1, FAM117A, NHS, DPH7, MORC1, NUP37, HACL2, DNMT3L, DUSP18, APOF, P2RY12, AMBN, QSOX2,
GIT1, RNF181, TPK1, TRIM8, RGS2, GLOD4, RIC8B, RPS14, PBX2, YBX2, SFTPA1, SLC46A1, CD302, SOWAHA, AP3M1, SCUBE3, GPR151, ACKR5, LRRC41, AMIGO3, LSMEM1, OR14J1, ARTN, TPH1, ESM1,
CCDC157, VGLL4, RILPL2, MRTFB, PPP1R2, JMJD8, TMEM45B, CECR2, OLFML1, NIFK, TCEAL5, ADGRA3, CPT1A, LSM6, YOD1, FZD4, SPATA32, COL6A1, FMO1, NETO1, ANTXRL, UPF1, CDX2, GAL3ST4, DKC1,
ABHD14B, GKN1, ESRP1, DCTN5, FEZ1, ITGAM, SLC25A19, BORA, LLGL2, SEC16A, LHFPL1, ADGRF3, KCTD19, DNAL4, CHD3, MAD2L2, OTULINL, FAM133B, EXOSC2, MED30, GAPVD1, MYBPH, CCNO, SLC24A5, RBP1,
HS1BP3, HNRNPR, NLRP12, CENPO, CPNE7, SH3BP5, BKGD, CARD9, RAVER1, DUSP11, IRX6, CCDC80, ZSWIM7, CFAP43, CYP1A2, RNF2, CITED2, SIL1, PPFIBP2, PRKCQ, URB1, CSNK1D, LRRC45, PTGR2, SOSTDC1,
CD6, ACTN1, C9orf43, CKAP2, CDH1, PSD2, NSG2, INS, KSR1, FBXL6, MMUT, F11, HOXB3, FKBP1A, WDR17, TAS2R40, PIERCE1, C16orf90, ANKZF1, PPIL4, VPS26B, RASGEF1A, ELAPOR1, SPRY1, NECAB2,
SULT1C2, CFAP251, PRXL2C, FARS2, LY6G5B, VRK2, PATE2, WLS, LPAR4, SNX9, ZNF316, EPHA6, ZNF236, PABPC1, ANTXR1, MED9, RAPGEF4, ECRG4, BPIFB2, SPATA18, STRA8, DAB2IP, KANK3, RABGEF1, UHRF2,
COPZ2, ARHGAP33, NT5DC2, MFGE8, DDX60, USP42, ASXL1, GNAL, SNX22, INTS7, CFAP276, TMEM236, PRRG2, NEUROG2, ASB11, SCIN, MEIS2, PER2, CD55, IFI35, HHEX, ALCAM, VLDLR, DNAH12, ITGB8,
DBR1, LRRC56, SNAI2, CILK1, GLO1, SYNDIG1L, FBLN5, TSPAN31, HDAC1, GOLGA7, NONO, KRT6B, ST6GALNAC2, PPP1R9B, COX6B2, ZP3, DDX27, GABRA2, ZDHHC5, CDH17, P2RX7, CHD1, NIBAN1, RALGAPB, SLC22A16,
C20orf96, CLIP1, DHX29, TAS2R38, TMEM234, GCM2, XPA, FSTL3, MACROD2, DLG4, SVOPL, WDR64, PINX1, USP2, NUDCD3

Low expression (626):
SOX15, EIF2S2, LRIG3, IL27RA, CDKN2B, RAB5C, SOX6, AQP7, EFR3B, POPDC2, ERMP1, KLF15, NT5C1A, PIGN, PSMB10, TEX47, HOXA10, CASP9, UBE2V1, TSN, PRIMPOL, INVS, SFTPC, INTS4, DKK1,
MMP3, FIG4, SCP2, RGS19, ATPAF2, PDCD2L, KDM2B, PAX3, UAP1, PRDM9, SLC26A3, ARMCX3, VSIG2, TLCD3B, CCIN, TBC1D23, MRGPRD, CCDC28B, WRAP73, SRPRB, ADGRE5, RMDN2, LAIR1, C1orf174, FGG,
PPP3R2, CLCN7, MYC, IRF7, PSMD1, CRBN, SEMA5B, PCDHA12, TNNI3, THAP1, SIRT1, RBM48, SFN, RAD51AP1, NUDCD2, SERPINA12, PGLYRP2, HPDL, PTF1A, GOLPH3L, BCL2L13, INCENP, CDK2AP2, GALNT12, CDH12,
RNF8, CCL17, GRID2IP, FABP12, UBE2E2, HIVEP1, CBX3, ABCF2, ADAM7, STEEP1, ZNF750, WDHD1, EOMES, SIAH1, PLA2R1, CSDC2, ELMOD2, ADCY8, KRTCAP3, ANKS6, PTPN14, PTPN20, FRS3, USP39, SNAP91,
FCRLA, PPM1G, TSTD2, TRIM68, RAB38, AVL9, SAMD10, PFDN4, SUPT4H1, GADD45B, CD14, ECHDC1, SERPINB12, KLK3, TMEM80, HAPSTR1, LRRC72, NCF4, SYT13, NRL, LOC102723903, PPP1R3F, B3GNT5, EMP3, S100A4,
KCNIP1, OXA1L, TCEANC2, CHRNA4, DDX11, UTP3, SMU1, FUT7, NECTIN1, CLEC1A, WDR81, FXYD4, PIK3CB, GCH1, PSMF1, NUP42, ADAD2, TCF7L1, CXXC4, HHAT, GPR65, ZNF622, NOS2, TAF1D, PCDHB8,
EBF2, CDK15, GPATCH11, APOA1, KCNH2, DNAJC27, CCDC51, MKRN3, FOLR2, PTCHD4, GDPD3, FNDC11, BRF2, MGA, KLHL25, PSMB1, WNT5B, HSPA13, TMEM89, IRX4, FBXO31, KIF12, CYP4F8, DECR1, HGD,
WNT8B, HES3, TONSL, PIRT, IL15RA, RAD51B, XPNPEP2, CDX4, RGMB, GTSE1, FAM78B, LAMTOR3, SPATA9, CCDC71L, MAP6, SEMA7A, RPH3A, UBQLNL, CA8, RNF208, PCDHB12, RAD1, SFRP2, SHLD1, FLYWCH2,
LNPEP, SLC7A1, DHRS7C, KLC1, STX1B, ZNF267, OLFM1, BICD1, TMEM243, CTF1, OR52B4, OTX1, SLAIN2, TARBP2, RBBP5, KLHL1, KCTD9, NOP9, BEND5, RSPO1, EMC8, SPSB1, HCAR2, CCDC88A, MGAT5,
SEPTIN14, DYNC1I1, RNF144A, ITGA5, NTN3, SLC10A7, SH2D3C, IGBP1, PIP4P1, LIPI, RGS7, NTM, TRMT10A, POLR3D, BUB3, TNFRSF21, CRISP2, CHMP4C, FASTKD3, RAD17, FAIM2, SPOPL, INTS15, LRP2BP, HDAC10,
SLC25A12, ZYX, MRPL48, RAB29, HNF1A, ZNF513, GBP5, SYCP2, MC3R, EPOP, ABCD2, CHRNA3, SENP5, MUL1, POMT1, RIPOR3, GBP3, ZCCHC17, HACD1, GOLT1B, TMEM87A, SUOX, GPATCH2L, UBD, MORF4L1,
NPAS4, TVP23A, HCK, ACAD9, CRLF2, DCUN1D4, PPHLN1, ABCB7, HOXB6, CELSR3, TMEM65, MAB21L2, GPT, ATP13A2, HAO1, CYTH4, NFATC1, SLC20A1, KCNA7, SPICE1, ZNF771, LOC102723899, UXT, GALNT15, NHLRC3,
FZD1, PDIK1L, DNTTIP2, SLC35F2, IGSF9B, ADISSP, KPRP, ICAM1, LBX1, IL22RA1, CASP4, GATC, HEMGN, NR2C2, PPP2R2C, UBQLN1, ITGAX, BICRA, ATOH1, ASB9, GPAA1, ERC1, TUBG2, USP9X, PDIA5,
DLST, DDX21, ATRX, RNF166, TTLL12, LRIG1, TMF1, FAM217B, ULK1, POU2AF2, SIPA1L2, VARS1, RAB13, CHCHD1, PIP5KL1, GTPBP8, PPP1R21, RHEBL1, POU2F3, REG3G, AVIL, NDUFA12, MOB3B, CPSF4L, TRAPPC2,
ZFAND2A, TSPAN32, ACTR10, PTGFR, DDX47, SPATA3, BANK1, ZNF449, SEPTIN10, C11orf52, CPSF2, PPP4C, DUSP3, NALF1, GNAZ, DENND4B, EMC6, GRM1, RASIP1, SZT2, VASH2, BPIFA1, KNOP1, MTHFD1L, ZSWIM9,
TMX3, CSPP1, ORAI1, ZNF689, DNAH8, CNTN6, RAB39B, NEU4, MROH6, CHGB, STIP1, PKNOX1, PEX13, SLFN5, ALDH3A1, TBX21, CLDN12, MLST8, PSMD2, GLIS1, IGHMBP2, COASY, LGSN, CEP89, PPA1,
UBE4A, SACK1B, SCAP, NEUROD1, PKP4, SPSB2, RAD50, PUS7L, RAB4A, HUS1, MFSD6, NOP10, SEPTIN5, FHOD3, MEX3C, HCRTR1, CREB3L1, SOX17, SLC2A4, REEP6, RHOH, KRT13, DUSP7, FBXO21, PSENEN,
ZNF569, HR, CASP8AP2, BARX2, ADAT2, MAGOHB, CCDC9B, NCAPG2, MRPL4, INTS12, AIPL1, MISP, REPS1, CDCA8, SLC6A12, MBIP, PARP16, EXOG, MCPH1, KCNIP4, FUCA2, NT5E, GABBR2, TCF21, STXBP1,
ALKBH2, TMEM169, SPZ1, APBA1, DPYS, GDAP1L1, NOXRED1, LINGO4, JARID2, AMIGO1, EIF4A3, PRF1, CABP4, ATXN1, MEOX2, TMEM127, REG1A, GK2, TM9SF4, MSANTD1, RBM18, NKAIN4, NDUFA8, PI4K2A, NKIRAS2,
DRAXIN, ETV6, OR10V1, ZNF341, PPP4R1, PSMA7, MAF1, NSUN3, BET1, RARA, STMN2, GDF15, ART1, MYH13, JKAMP, TMEM200A, XPNPEP1, PCCA, TRMU, MXD3, BCL2L14, ASL, SLC30A10, IMMP2L, COX19,
STYXL1, LSM12, B4GALNT2, PEDS1, ZNF628, SRP68, PRCC, CMPK2, DLX5, CPNE1, ZNF729, MPHOSPH9, NDUFB4, SOWAHB, SMARCD2, PRRX2, WIPI2, MAPK11, CASTOR2, C19orf81, IL13RA2, IL12RB1, GNGT2, GOLGB1, CD247,
POLR3G, PLA2G10, CDK18, FMO3, ITGA7, PALM2AKAP2, MTMR1, SCRT2, TMEM184B, GLI3, BTBD3, TEX2, NGRN, LGALS2, SNX11, SLC61A1, CREG2, TINF2, RAB32, LRRC18, PACC1, CLN3, GSX2, TATDN3, HTR5A,
NUBP2, SGCA, C9orf72, WASF1, ACER3, EDEM2, PEX7, C20orf173, SPINT4, HERPUD1, ACER1, C20orf141, MAP4K2, CNTLN, RNASE4, ACRBP, PAK4, LMAN1L, ADPRM, NOP53, YTHDF2, TMEM163, MARS1, MBD3L1, CADPS,
KIAA0040, SLC8A3, ANO1, KLHDC2, ATG5, CDH16, MRPS7, KCTD21, RPP30, SALL4, MRPL19, SLC35E2B, PPL, TEKTL1, NAV1, STMN3, ELAVL3, RBPJ, PTP4A3, GOT1, MYF5, NR4A2, PLD5, SMC5, ZNF503,
TOM1L2, NTAQ1, ST18, MTNAP1, ZC3H11D, CTSE, COX7B, S100A5, HOXC10, GRHL2, TBCK, CRK, DTYMK, ZMAT4, CAPZA3, STK11IP, RFX1, RAG2, KCNA3, TMEM240, PRDM4, RBKS, TMPRSS6, PLP2, TRIM28,
ATP6V1B1

Gene set: bed nucleus of stria terminalis, lateral amygdaloid division
